# thrombin

Organism: Homo sapiens
Source: Harmonizome dataset GeneRIF Biological Term Annotations
Set type: biological term
Association: gene-biological term associations from literature-supported statements describing functions of genes
Measurement: association by literature curation

Thrombin is a trypsin-like serine protease protein that in humans is encoded by the F2 gene.[2][3] Prothrombin (coagulation factor II) is proteolytically cleaved to form thrombin in the coagulation cascade, which ultimately results in the stemming of blood loss. Thrombin in turn acts as a serine protease that converts soluble fibrinogen into insoluble strands of fibrin, as well as catalyzing many other coagulation-related reactions. (Experimental Factor Ontology, EFO_0003183)

Genes (207):
APOC3, BAX, GNA12, F9, CCN1, PDE2A, TGFB1, ZYX, SYK, ALOX15B, PDGFA, TRPC1, FOS, TTR, PECAM1, FLT1, P2RX1, ARHGEF11, MTOR, C4B, SFTPC, PAK1, GNAO1, PRKAA1, TFPI2,
CYSLTR2, HSPA5, CYBB, STIM1, CXCL12, MYLK, VEGFA, SERPINC1, STAT3, F8, ADAMTS13, JAG1, TNFSF10, HP, MIF, CTSG, NOS3, FOXO1, CKLF, F12, MMP1, RAP1B, ARHGEF1, PDE3A, FOXO3,
ATP2B1, ANPEP, PROC, C1QA, APOH, SERPINE2, C3, TLR4, THBS1, C9, VCAM1, NFKB1, IL6, CD40LG, PROCR, PRKCZ, ANGPT2, MMP3, SPP1, F2RL2, F2RL1, CCN2, EGFR, F5, RAP1A,
PDIA2, KLKB1, AP2B1, CASP9, CPA6, KNG1, DUSP1, C1QB, C1QC, FGA, ADAP1, OSM, A2M, F2R, CSK, SELP, SERPIND1, AGER, SERPINA5, ARHGEF12, PDGFB, GP9, BCAR1, TFPI, PTGS2,
CASP3, AKT1, FN1, GNAQ, IL5, RELA, RHOA, PRKACA, IL6R, PRKCD, VASP, FGF2, CXCL5, SERPINF2, PXN, PRKCA, C5, TLR2, F7, CHUK, F10, MMP9, APCS, TGFBR1, PROS1,
RAC1, APOE, CDKN1B, ORM1, SERPINE1, CXCL8, PLG, LYN, EDN1, BID, ORAI1, THBD, ATP2A2, FGB, P4HB, P2RY12, F3, NFATC1, PLA2G2A, CPB2, GP5, SDC4, EGR1, HMOX1, GP1BB,
COL4A1, FCGR2A, HPSE, HIF1A, JUN, PLCG1, CDC42, MMRN1, PIK3CA, MMP10, LGALS8, ICAM1, CDH5, ITGB1, BAK1, F2RL3, ITGA2B, CFH, JAK2, MAPT, F11, MAPK14, F2, SLC18A2, GP6,
ITGAV, SGK1, GNA13, ITGB3, NR1I2, PTGIR, MASP1, FGG, TREML1, PLA2G6, GNAI1, ROCK1, RAP1GAP2, DIAPH1, IL10, MYC, MMP2, APOA1, P2RY1, F13A1, TWIST1, RHO, MMP14, PF4, HCLS1,
MMP13, TGFBR2, PAK2, C4A, ENG, CLDN5, GP1BA
